Organism: Homo sapiens
Source: Gene Ontology annotations
Aspect: biological process
Evidence codes: IBA biological aspect of ancestor; IDA direct assay; IEA electronic annotation; IMP mutant phenotype; ISS sequence or structural similarity

Genes annotated directly (9):
- ASAH2 (N-acylsphingosine amidohydrolase 2): involved in, IMP PMID:10781606; IMP PMID:15946935; IDA PMID:16229686; IDA PMID:17475390; 1 more
- NAAA (N-acylethanolamine acid amidase): involved in, IDA PMID:15655246
- PLPP1 (phospholipid phosphatase 1): involved in, IDA PMID:9705349; IEA
- PLPP2 (phospholipid phosphatase 2): involved in, IDA PMID:9705349
- PLPP3 (phospholipid phosphatase 3): involved in, IDA PMID:9305923; IDA PMID:9705349
- SGPP1 (sphingosine-1-phosphate phosphatase 1): involved in, IBA
- SGPP2 (sphingosine-1-phosphate phosphatase 2): involved in, IDA PMID:12411432; IBA
- SPHK1: involved in, IDA PMID:20577214
- SPHK2: involved in, ISS

Further genes annotated to more specific terms (13):
SPTSSB, SPTLC1, SPTSSA, ABCA2, AGK, SPTLC3, ASAH1, ACER3, ASAH2B, ACER2, SPTLC2, ACER1, GBA1

GO term: sphingosine metabolic process
The chemical reactions and pathways involving sphingosine (sphing-4-enine), trans-D-erytho-2-amino-octadec-4-ene-1,3-diol, a long chain amino diol sphingoid base that occurs in most sphingolipids in animal tissues.
Identifier: GO:0006670
Synonyms: (4E)-sphing-4-enine metabolic process; (4E)-sphing-4-enine metabolism; sphing-4-enine metabolic process; sphing-4-enine metabolism; sphingosine metabolism
Parent terms: is a diol metabolic process; is a sphingoid metabolic process
Child terms with annotated genes: sphingosine biosynthetic process (16)
